Organism: Mus musculus
Source: MSigDB 2026.2.Mm, GO molecular function

Members (8):
Bnip3, Pdzd8, Retreg1, Retreg2, Retreg3, Selenon, Vapa, Zfyve27

Gene list: GOMF_ENDOPLASMIC_RETICULUM_ORGANELLE_MEMBRANE_TETHER_ACTIVITY
endoplasmic reticulum-organelle membrane tether activity
Exact source: GO:0170009
